high voltage-gated calcium channel activity
Macaca mulatta, Gene Ontology annotations

Enables the transmembrane transfer of a calcium ion by a high voltage-gated channel. A high voltage-gated channel is a channel whose open state is dependent on high voltage across the membrane in which it is embedded.

Identifier: GO:0008331
Synonyms: high voltage gated calcium channel activity; high voltage-dependent calcium channel activity
Parent terms: is a voltage-gated calcium channel activity
Aspect: molecular function
Evidence codes: IBA biological aspect of ancestor; IEA electronic annotation

Genes annotated directly (2):
- CACNA1D (calcium voltage-gated channel subunit alpha1 D): enables, IBA; IEA | contributes to, IEA
- CACNB2 (calcium voltage-gated channel auxiliary subunit beta 2): enables, IBA | contributes to, IEA

Genes annotated directly: enables, IBA (4):
CACNA1E, CACNB1, CACNB3, CACNB4

Genes annotated directly: enables, IBA; IEA (5):
- CACNA1A (calcium voltage-gated channel subunit alpha1 A)
- CACNA1B (calcium voltage-gated channel subunit alpha1 B)
- CACNA1C (calcium voltage-gated channel subunit alpha1 C)
- CACNA1F (calcium voltage-gated channel subunit alpha1 F)
- CACNA1S (calcium voltage-gated channel subunit alpha1 S)
